GO Biological Process Annotations 2025
Organism: Homo sapiens
Source: Harmonizome
curated annotations of genes with biological processes

positive regulation of CD4-positive, CD25-positive, alpha-beta regulatory T cell differentiation: FOXP3, HLA-DRA, HLA-DRB1, IFNG, KLHL25, LGALS9
  Any process that activates or increases the frequency, rate or extent of differentiation of CD4-positive, CD25-positive, alpha-beta regulatory T cells. (Gene Ontology, GO_0032831)
CD4-positive, CD25-positive, alpha-beta regulatory T cell lineage commitment: FOXP3, TOX
  The process in which a CD4-positive, alpha-beta T cell becomes committed to becoming a CD4-positive, CD25-positive, alpha-beta regulatory T cell. (Gene Ontology, GO_0002362)
negative regulation of RNA polymerase II regulatory region sequence-specific DNA binding: HAND1, ZNF593
  Any process that stops, prevents or reduces the frequency, rate or extent of RNA polymerase II regulatory region sequence-specific DNA binding. (Gene Ontology, GO_1903026)
negative regulation of nuclear receptor-mediated glucocorticoid signaling pathway: BMAL1, CLOCK, CRY1, CRY2, PER1, PHB1
regulation of glucocorticoid secretion: CRHR1, POMC
  Any process that modulates the frequency, rate or extent of glucocorticoid secretion. (Gene Ontology, GO_2000849)
endoplasmic reticulum tubular network formation: ARL6IP1, RTN1, RTN2, RTN3, RTN4, ZFYVE27
cross-receptor inhibition within G protein-coupled receptor heterodimer: RAMP3
glucocorticoid secretion: GHRL
  The regulated release of any glucocorticoid hormone into the circulatory system. Glucocorticoids are a class of steroid hormones that regulate a variety of physiological processes, in particular control of the concentration of glucose in blood. (Gene Ontology, GO_0035933)
negative regulation of post-transcriptional gene silencing by regulatory ncRNA: DND1, ELAVL1, FMR1
positive regulation of endoplasmic reticulum tubular network organization: ATL3, LNPK, RAB3GAP1, RAB3GAP2
  Any process that activates or increases the frequency, rate or extent of endoplasmic reticulum tubular network organization. (Gene Ontology, GO_1903373)
nuclear receptor-mediated glucocorticoid signaling pathway: CALR, NEDD4, YWHAH
basic amino acid transport: SLC15A4, SLC38A3, SLC3A1, SLC66A1, SLC7A1, SLC7A7
  The directed movement of basic amino acids, amino acids with a pH above 7, into, out of or within a cell, or between cells, by means of some agent such as a transporter or pore. (Gene Ontology, GO_0015802)
phylloquinone catabolic process: CYP4F11, CYP4F12, CYP4F2, CYP4F3, CYP4F8
  The chemical reactions and pathways resulting in the breakdown of phylloquinone, vitamin K1, a quinone-derived compound synthesized by green plants. (Gene Ontology, GO_0042376)
nucleoside diphosphate catabolic process: ENTPD1, ENTPD2, ENTPD3, ENTPD8, NUDT5
  The chemical reactions and pathways resulting in the breakdown of a nucleoside diphosphate, a compound consisting of a nucleobase linked to a deoxyribose or ribose sugar esterified with diphosphate on the sugar. (Gene Ontology, GO_0009134)
neurotransmitter loading into synaptic vesicle: SLC17A6, SLC17A7, SLC17A8, SLC18A1, SLC18A2, SLC32A1
  The active transport of neurotransmitters into a synaptic vesicle. Typically this import is fuelled by an electrochemical gradient across the vacuolar membrane, established by the action vacuolar proton pumps (see 'synaptic vesicle lumen acidification' GO:0097401). (Gene Ontology, GO_0098700)
amino acid neurotransmitter reuptake: SLC6A1, SLC6A11, SLC6A12, SLC6A13
valine transport: SLC3A2, SLC43A1, SLC7A5, SLC7A8
thiamine-containing compound metabolic process: ACP3, SLC19A2, SLC19A3, SLC25A19, THTPA, TKTL1
  The chemical reactions and pathways involving thiamine (vitamin B1), and compounds derived from it. (Gene Ontology, GO_0042723)
cardiolipin acyl-chain remodeling: HADHA, LCLAT1, PLA2G6, TAFAZZIN, THEM5
  Remodeling the acyl chains of premature (de novo synthesized) cardiolipin (1,3-bis(3-phosphatidyl)glycerol), through sequential deacylation and re-acylation reactions, to generate mature cardiolipin containing high-levels of unsaturated fatty acids. (Gene Ontology, GO_0035965)
nucleoside transport: SLC28A2, SLC28A3, SLC29A1, SLC29A2, SLC29A3, SLC29A4
  The directed movement of a nucleoside, a nucleobase linked to either beta-D-ribofuranose (ribonucleoside) or 2-deoxy-beta-D-ribofuranose, (a deoxyribonucleotide), into, out of or within a cell, or between cells, by means of some agent such as a transporter or pore. (Gene Ontology, GO_0015858)
regulation of mesenchymal stem cell proliferation: CCNE1, CITED1, FERMT2, LTBP3, TGFB1, TGFBR1
  Any process that modulates the frequency, rate or extent of mesenchymal stem cell proliferation. (Gene Ontology, GO_1902460)
succinyl-CoA catabolic process: NUDT19, NUDT7, NUDT8, SUCLA2, SUCLG1, SUCLG2
L-aspartate import across plasma membrane: SLC1A1, SLC1A2, SLC1A3, SLC1A4, SLC1A5, SLC1A6
fatty-acyl-CoA catabolic process: ABCD1, ACOT7, FITM2, NUDT19, NUDT7, NUDT8
  The chemical reactions and pathways resulting in the breakdown of a fatty-acyl-CoA, any derivative of coenzyme A in which the sulfhydryl group is in thiolester linkage with a fatty-acyl group. (Gene Ontology, GO_0036115)
natural killer cell degranulation: CORO1A, FCGR3B, KLRF2, NKG7, VAMP2, VAMP7
  The regulated exocytosis of secretory granules containing preformed mediators such as perforin and granzymes by a natural killer cell. (Gene Ontology, GO_0043320)
epinephrine transport: CPAMD8, SLC22A1, SLC22A2, SLC22A3, SLC29A4
  The directed movement of epinephrine into, out of or within a cell, or between cells, by means of some agent such as a transporter or pore. (Gene Ontology, GO_0048241)
diadenosine pentaphosphate metabolic process: NUDT10, NUDT11, NUDT3, NUDT4, NUDT4B
adenosine 5'-(hexahydrogen pentaphosphate) catabolic process: NUDT10, NUDT11, NUDT3, NUDT4, NUDT4B
phosphatidylinositol acyl-chain remodeling: AGPAT5, LCLAT1, LPGAT1, MBOAT7, PLA2G4D, PLA2G4E
  Remodeling the acyl chains of phosphatidylinositol, through sequential deacylation and re-acylation reactions, to generate phosphatidylinositol containing different types of fatty acid acyl chains. (Gene Ontology, GO_0036149)
gamma-aminobutyric acid metabolic process: ABAT, ALDH1A1, ALDH5A1, GAD1, GAD2, SLC38A1
  The chemical reactions and pathways involving gamma-aminobutyric acid (GABA, 4-aminobutyrate), an amino acid which acts as a neurotransmitter in some organisms. (Gene Ontology, GO_0009448)
